Organism: Mus musculus
Source: Gene Ontology annotations
Aspect: biological process
Evidence codes: IGI genetic interaction; IMP mutant phenotype

Genes annotated directly (3):
- Wnt11 (WNT family member 11): involved in, IGI with Wnt5a PMID:22569553
- Wnt5a (WNT family member 5A): involved in, IGI with Wnt11 PMID:22569553
- Mef2c (myocyte enhancer factor 2C): involved in, IMP PMID:16680724

GO term: primary heart field specification
The process that results in the delineation of a specific region of the lateral mesoderm into the area which will form the primary beating heart tube. In mammals the primary heart field gives rise to the left ventricle.
Identifier: GO:0003138
Synonyms: FHS specification; first heart field specification
Parent terms: is a heart field specification
